Organism: Mus musculus
Source: miEAA, miRWalk GO mature

microRNAs (5):
- mmu-miR-149-5p
- mmu-miR-21a-5p
- mmu-miR-24-3p
- mmu-miR-223-3p
- mmu-miR-340-5p

microRNA set: GO0004866 endopeptidase inhibitor activity
